# Generalized hypotonia

Organism: Homo sapiens
Source: Enrichr library DisGeNET
Set type: genes associated with a disease
Resource: https://www.disgenet.org

Genes (632):
AARS1, ABCC8, ABCD4, ACACA, ACAD9, ACADL, ACADM, ACADS, ACADSB, ACADVL, ACAT2, ACO2, ACOT1, ACP2, ACTA1, ACTB, ACY1, ADAT3, ADCY6, ADK, ADNP, ADSL, AGA, AGK, AHDC1,
AHI1, AIFM1, ALAD, ALDH18A1, ALDH5A1, ALDH6A1, ALDH7A1, ALG1, ALG12, ALG13, ALG9, ALPL, AMER1, AMT, ANK3, AP1S1, AP3B2, AP3D1, ARFGEF2, ARHGAP31, ARID1A, ARL13B, ARSA, ARV1, ARX,
ASCC1, ASPNAT, ASXL1, ASXL2, ATAD3A, ATCAY, ATIC, ATP5F1A, ATP6V0A2, ATP6V1E1, ATPAF2, ATXN1, ATXN2, B3GALT6, B4GALT1, B4GALT7, B9D1, BCKDHA, BCKDHB, BCL11B, BCOR, BCS1L, BMPER, BOLA3, BRAF,
BRPF1, BRWD3, BSND, BTD, BUB1B, C12orf57, CACNA1A, CAD, CANT1, CASK, CASR, CBL, CC2D2A, CCDC22, CCDC78, CD59, CD96, CDK13, CDKL5, CEP290, CEP41, CEP57, CFL2, CHAMP1, CHD4,
CHMP1A, CHRND, CHRNE, CHST14, CLCN4, CLCNKA, CLCNKB, CNTNAP1, COA5, COA7, COA8, COG4, COL12A1, COL13A1, COL1A1, COL1A2, COL2A1, COL6A1, COL6A2, COL6A3, COLQ, COQ7, COQ8A, COQ9, COX10,
COX14, COX15, COX20, COX6B1, CPLANE1, CPLX1, CPT1A, CPT2, CREBBP, CRPPA, CSNK2A1, CSPP1, CTBP1, CTCF, CTNNB1, CUL4B, CWF19L1, CYP24A1, CYP27B1, CYP2R1, D2HGDH, DAG1, DBT, DCHS1, DCPS,
DDOST, DDR2, DDX11, DDX3X, DEAF1, DGUOK, DHCR7, DHFR, DHTKD1, DHX30, DLD, DLG3, DMD, DMPK, DNAJC12, DNAJC21, DNM1, DNM1L, DNM2, DOCK6, DPAGT1, DPM1, DPYD, DYRK1A, EBF3,
EBP, ECHS1, EFEMP2, EFL1, EFNB1, EGR2, EHMT1, EIF2B1, EIF2B2, EIF2B3, EIF2B4, EIF2B5, EIF2S3, ELAC2, ELN, ELP1, EMC1, EP300, EPG5, ERCC6, ETHE1, EXOSC3, EXT2, EZH2, FAR1,
FARS2, FASTKD2, FAT4, FBP1, FBXL4, FGFRL1, FH, FIG4, FKTN, FLAD1, FLCN, FOXP1, FOXRED1, FRRS1L, GAA, GABRB1, GABRB3, GALE, GAN, GBE1, GCDH, GCSH, GDI1, GFPT1, GLDC,
GLUL, GM2A, GMPPB, GNB1, GNB5, GNE, GNPAT, GPC3, GPC4, GPT2, GPX4, GRID2, GRIN2B, GRM1, GTPBP3, HACE1, HADH, HADHA, HADHB, HCFC1, HEATR4, HEPACAM, HERC1, HERC2, HEXA,
HIBCH, HIKESHI, HIVEP2, HLCS, HNRNPH2, HNRNPK, HNRNPU, HPRT1, HSD17B10, HSPD1, HTRA2, IARS1, IFIH1, IGF2, INPP5E, INPP5K, INPPL1, IQSEC2, KANSL1, KAT6B, KCNB1, KCNC3, KCNH1, KCNJ10, KCNQ2,
KCNT1, KDM1A, KDM6A, KIAA0586, KIF1A, KIF22, KIF5A, KIFBP, KMT2A, KMT2D, KPTN, LAMA2, LAMB1, LAMB2, LARGE1, LARS1, LETM1, LGI4, LIAS, LIFR, LINS1, LMBRD1, LMOD3, LONP1, LRP5,
LRPPRC, LTBP4, LYRM7, MAGEL2, MAN2B1, MANBA, MAPRE2, MARS2, MBOAT7, MCCC1, MCCC2, MCOLN1, MED12, MED13L, MED25, MEF2C, MFSD2A, MGAT2, MIPEP, MITF, MKRN3, MKRN3-AS1, MKS1, MLXIPL, MLYCD,
MMAA, MMAB, MMACHC, MMADHC, MMUT, MOGS, MORC2, MPC1, MPDU1, MPI, MPP4, MPV17, MPZ, MRPS22, MT-TN, MT-TS1, MT-TW, MTO1, MTOR, MTR, MTRFR, MTRR, MVK, MYO5A, NAA10,
NACC1, NAGA, NALCN, NANS, NARS2, NAXE, NDN, NDST1, NDUFA1, NDUFA10, NDUFA11, NDUFA12, NDUFA2, NDUFA9, NDUFAF1, NDUFAF2, NDUFAF3, NDUFAF4, NDUFAF5, NDUFAF6, NDUFB3, NDUFB9, NDUFS1, NDUFS2, NDUFS3,
NDUFS4, NDUFS6, NDUFS7, NDUFS8, NDUFV1, NDUFV2, NECAP1, NEU1, NFIA, NFIX, NGLY1, NKX2-1, NONO, NOTCH3, NPAP1, NPC1, NPC2, NPHP1, NRAS, NRXN1, NSD2, NSDHL, NUBPL, NUS1, OFD1,
OGDH, OPHN1, OTUD6B, OTX2, PACS1, PAX8, PC, PCBD1, PDHA1, PDHB, PDP1, PET100, PEX1, PEX12, PEX13, PEX14, PEX16, PEX19, PEX2, PEX3, PEX5, PEX6, PGAP2, PGAP3, PGM3,
PHF6, PHKB, PHKG2, PIEZO2, PIGG, PIGL, PIGN, PIGO, PIGT, PIGV, PIK3CA, PLA2G6, PLOD1, PLP1, PMM2, PMP22, PMPCA, PNKP, PNP, PNPLA2, PNPLA8, POGZ, POLG, POMGNT1, POMGNT2,
POMT2, POU1F1, PPM1D, PPP1CB, PPP2R1A, PPP2R5D, PPT1, PREPL, PRF1, PRKD1, PRMT7, PRODH, PRPS1, PRX, PSAP, PTDSS1, PTEN, PTRH2, PUS3, PWAR1, PWRN1, QARS, RAB3GAP1, RAI1, RARS2,
RBM10, RERE, RET, RETREG1, RFT1, RMND1, RNASEH2C, RNF125, RNU4ATAC, RPGRIP1L, RPS23, RPS6KA3, RRM2B, SARS2, SBDS, SC5D, SCN1B, SCN8A, SCN9A, SCO1, SCO2, SDHA, SELENON, SERAC1, SERPINH1,
SETD2, SFXN4, SHANK3, SIL1, SIN3A, SIX3, SIX6, SKI, SLC12A6, SLC13A5, SLC17A5, SLC18A2, SLC18A3, SLC1A2, SLC1A3, SLC1A4, SLC22A5, SLC25A15, SLC25A20, SLC25A4, SLC25A46, SLC2A10, SLC33A1, SLC34A3, SLC35A2,
SLC35A3, SLC35C1, SLC39A8, SLC46A1, SLC52A2, SLC5A7, SLC6A8, SLC7A7, SLC9A6, SMARCA4, SMARCB1, SMG9, SMPD1, SMS, SNHG14, SNIP1, SNORD115-1, SNORD116-1, SNRPN, SNX14, SON, SOX2, SOX5, SOX9, SPECC1L,
SPEG, SPRED1, SPTAN1, SRD5A3, SRP54, SSR4, ST3GAL5, STAMBP, STRA6, STRADA, STT3A, STT3B, STXBP1, SUCLA2, SUOX, SURF1, SYN3, SYNGAP1, SYNJ1, SZT2, TACO1, TANGO2, TARS2, TCF4, TCTN2,
TECPR2, TELO2, THOC2, TIMMDC1, TK2, TMEM126B, TMEM165, TMEM216, TMEM237, TMEM67, TMEM70, TOE1, TOR1A, TPI1, TPK1, TPM2, TRAPPC11, TRHR, TRIM2, TRIP4, TRMT10C, TRMT5, TRMU, TRNT1, TRPS1,
TSEN15, TSEN2, TSFM, TSHB, TUBA1A, TUBB2A, TWNK, TXN2, UBA5, UBE3A, UBE3B, UBR1, UNC80, UQCC3, UQCRQ, USP18, USP9X, VARS2, VDR, VIPAS39, VLDLR, VPS13B, VPS33B, VRK1, WAC,
WASHC5, WNK1, ZBTB18, ZBTB20, ZEB2, ZIC1, ZNF148
